Organism: Homo sapiens
Source: Orphanet rare diseases and associated genes

Associated genes (4):
- COL6A1 (collagen type VI alpha 1 chain): disease-causing germline mutation(s), PMID:18366090 PMID:20301676
- COL6A3 (collagen type VI alpha 3 chain): disease-causing germline mutation(s), PMID:18366090 PMID:20301676
- COL6A2 (collagen type VI alpha 2 chain): disease-causing germline mutation(s), PMID:18366090 PMID:20301676
- COL12A1 (collagen type XII alpha 1 chain): disease-causing germline mutation(s) (loss of function), PMID:24334604

Disease: Ullrich congenital muscular dystrophy
A form of congenital muscular dystrophy characterized by congenital weakness, hypotonia, proximal joint contractures, marked hyperlaxity of the distal joints, with a loss of ambulation (if achieved) and uniform respiratory insufficiency during childhood.
Identifier: ORPHA:75840
Parent terms: is a Collagen VI-related congenital muscular dystrophy
